Organism: Homo sapiens
Source: ChEA3 tissue library, liver
Content: genes co-expressed with the factor in samples of this tissue

Co-expressed genes (300):
KIF5A, ERFE, UROS, RHAG, UBAC1, TFRC, PCNA, H2AC18, KREMEN1, SLC25A37, LXN, H2BC27P, H1-3, IL9R, H1-4, KCNH2, H1-2, SIGLEC6, SLC25A21, GAD1, RNF144A, CFAP77, ARL4A, RP11-20B24.3, PRG2,
H3C4, ADD2, ICAM4, ANK1, TAF4B, NBAS, FBXO5, SOFU1, OR10Z1, PISD, H1-5, ORC1, SPTB, VRK1, KBTBD8, RP11-381E24.4, MCM10, CRYBA4, SPN, MAS1LP1, TEX15, CCNA2, HMGB3P27, SPTA1, ASIC4,
DNAJC6, NTRK1, NCAPG, DPRXP1, RFESD, CENPE, KIT, RPSAP13, AUNIP, SEPTIN14P12, RP11-549L6.2, HPGDS, QTRT1P1, DBF4, PLK4, ITGA4, OR8G3, FAM53B, MTFR2, IFNK, HBBP1, RP11-107K17.2, RP11-432B6.1, WSCD2, RP11-65B23.5,
OR2AT4, HMGB2, GCM2, H2BC14, HBG2, ATP5MFP1, SYCP2L, TRIM67, LIN28B, SACK1A, SNX18P7, GYPC, POLQ, RSL24D1P8, RBL1, LDB1, MCM7, RP11-575G13.2, ZGRF1, EXOSC9, DPY19L2P1, KIF15, CPOX, BLM, EPB41,
VWA5A, RP13-228J13.6, CDC25A, ABHD17AP3, HMMR, RP11-673E1.3, KEL, RFC3, ZNF8-ERVK3-1, BMP2K, ATP1B4, ANKRD18B, PHF6, NUDT4B, NUDT4P2, WDHD1, RRM2, RUMY4, VN1R42P, CCNB2, ATP6V0A2, MCM4, EIF3D, CENPU, PIP5K1B,
TAL1, GINS2, SLC25A14P1, TTK, LMO2, AURKA, PRG3, TUBG1, NRSN1, NCAPH, AKAP4, CCDC144CP, EXO1, SDHCP3, DLGAP5, KLF1, ESCO2, KIF18A, LBR, COL6A5, NDC80, MINPP1, GYPE, GYPA, H2BC12,
GCSAML, GYPB, GINS1, COPS3, KATNBL1P3, KIF11, MFHAS1, XK, DCLRE1B, BORA, GDPD1, AMMECR1, RUMY2, JARID2, AC004381.6, RP11-474L11.5, AGPAT5, USP15, RPL27P12, GBGT1, HJURP, CPA3, RP11-381E24.1, RAD1P2, CDC45,
BRCA2, HMGB1P30, CENPF, CHRNG, ALAS2, AC073850.6, RP11-95I19.1, HASPIN, PROKR1, ITM2BP1, CSNK1G2P1, RP11-506H20.2, SNRNP40, KATNA1, MCM5, KLHDC8A, SEC22C, RP11-539E17.3, ERMAP, CELA2B, RAD51, TAFA2, RP11-165N19.2, HK1, PRDX2,
NDUFA5P2, LRPPRC, SGO2, BIRC5, GUCY2F, RPL19, ARHGAP11A, NUSAP1, SPC24, H4C5, H2BC9, IARS1, USP44, HLTF, AC005477.1, FKBPL, ATP11B, TMPO, H2AC21, CCNF, RFC4, YEATS4, RP11-430C7.2, KIF20B, POLE2,
PARPBP, NUF2, ERI1, WDR76, DHX9, SPATA9, GINS3, H2BC26, NUDT4, RP11-224O19.4, EEF1B2, ASPM, ST8SIA6, RPS12, CENPH, YOD1, DHFRP1, CCNB1, TRIM59, SLC4A1, DTL, RPL39P26, FECH, SUV39H2, FANCB,
DUTP2, PCLAF, SHLD2P2, AC007919.19, CPSF3, ANKRD27, GPR52, DCAF13P3, RPL10A, RP11-366I13.3, H4C11, PPOX, ATP5MGP7, KIF2C, HBE1, MAS1L, H2AC9P, ABCB10, AEN, PPIP5K2, RP11-177N22.2, RP11-32P22.1, HSPA8P3, YAP1P1, TOP2A,
FUT1, CDCA2, ZNF850, KNL1, IGLV3-17, TTC27, EPX, RPS17P1, MND1, RPL7, TNNI3, RP11-454L9.2, RP11-293A21.2, USP24, SMC2, FANCD2, MIS18BP1, GALNT10, HSPE1P13, RP13-228J13.8, AC005042.2, PLCG2, FANCI, DEK, KIF14

Transcription factor: HES6 (hes family bHLH transcription factor 6)
